Organism: Mus musculus
Source: miEAA, miRTarBase mature

microRNAs (1):
mmu-miR-9-5p

microRNA set: AW554918
